Transcription factor: LMX1A (LIM homeobox transcription factor 1 alpha)
Species: Homo sapiens
Database: ChEA3 tissue library, heart
Content: genes co-expressed with the factor in samples of this tissue

Co-expressed genes (300):
CLVS1, PCDH11Y, TREH, RP11-253E3.1, GPR37L1, AMZ2P1, CLDN22, GTF2IRD1P1, RP11-435I10.4, RP11-341N2.5, MMACHC, RPL37A, CTD-2192J16.22, HOXA13, TMA7, RPS27A, CAPN12, RPS2P55, B3GNT4, RPS26, MCMDC2, RNASEK-C17orf49, S100Z, MTATP8P1, RPS23,
DEGS2, CNTD1, DLX6, DEFA6, RSPO2, FGF20, POU5F1B, RP1-292B18.1, LRRC75A, ATP6V1C2, RSPH9, FOXQ1, DDTL, CXCL14, FSCN3, CLDN10, RP11-758I14.3, RPL17-C18orf32, TMSB4Y, DOC2A, OXGR1, C1orf56, SH2D7, SNX22, RPS19,
RP11-529J17.3, CCDC74BP1, BRF2, NR0B1, CIMIP2A, TTC22, CLEC1B, RPS28, CCDC152, RPL38, TFAP2A, CCNI2, RPL23AP61, DAQB-143M3.10, NACA4P, RP11-290O12.1, P2RX5-TAX1BP3, EME1, RPL34, NEUROD1, C5orf63, RP11-468E2.2, AC009245.3, CABP7, APOC1P1,
PAGE4, PITX1, RAD9A, CATSPERH, GSTA3, XXBAC-BCX105D18.9, S100A14, CST4, RPS21, RP11-366M4.1, XAGE2, CCN6, PRICKLE4, RPLP1, SNRPF, PLAC8, CRH, DLX5, RPA3, DMRTA2, GCSH, KMO, GATC, RPL12P13, NUCKS1P1,
SEM1, RPL23AP57, LDLRAD2, RPL36A, PROSER2, RPS14, HPGD, PFDN4, RPS2P7, TBCA, FOXP3, HMGB1P5, EIF5AL1, SLC5A2, RBIS, XCL1, P2RY11, B3GAT2, AP000568.2, RPL23AP31, CENATAC, ZBED2, SDR16C5, SLC19A1, RPL21P134,
RP11-356M20.2, RPL31P11, TMEM184A, BOLA2, MED15P9, ATP12A, NKAIN4, SNRPB2, GS1-309P15.4, KLLN, RPL10AP6, AC008132.13, EGFL8, BEX5, PLD4, TXNDC17, TVP23A, KCNH5, NR1I3, GPR83, CMTM7, HOXA10, NLGN4Y, PRAC1, CD72,
ERN2, SYCP3, DMRT1, VCF2, COMMD6, SNRPG, SYCE1L, PET100, PSMC1P10, MRPS18C, PABPC3, RP1-296G17.3, SST, RPL35A, PPT2-EGFL8, TOMM7, HOATZ, HPCA, NAP1L1P3, OTX2, EIF2S2P3, RP11-312J18.5, RPL41, NTAQ1, TRMT112,
NUDT17, SLC30A8, GPR87, EGFLAM, MNX1, WNT16, GS1-393G12.13, RPL31, RP11-350G24.2, IL18BP, CTSE, EPSTI1, SPAG8, PDZD7, RPL37, SPDYA, RP11-38O23.4, RPL3P4, TIMM9, COX7A2L, FGF23, MAGEA3, EGFL6, CTD-2062F14.2, METTL5,
AL928654.7, CENPW, NUP37, RPL23AP38, TOMM20L, GRIN3B, RP11-561B11.2, HOXD11, GCC1, FOXJ1, UNC93A, GLCCI1, RP11-315D16.2, RP11-179A10.2, RP5-928E24.4, RPSAP48, SLC6A15, SUMO2, SETD6, PDGFA, NSUN5P2, CTB-96E2.2, NEUROD2, CLUL1, PTRHD1,
DPPA3, CYRIB, C1D, NSA2, RP11-486M3.3, SNX6P1, TMA16, TMEM92, ST13P5, SRSF12, SNX10, OCLN, CASKIN1, OR7E35P, PCMTD1P7, ZNF736P9Y, GATA3, CETN3, PNRC2P1, HOXA1, SCML2P1, COXFA4L3, SOX21, AGBL5, TPM4P1,
PHYKPL, RP11-112J1.1, LSM8, HSH2D, RPL27A, CNIH4, HMGN1P38, FIMP1, GGTLC2, RP11-804M7.1, NOG, POMP, MYCBP, ZNF428, GPR62, SERF1A, MRPL52, SNRPD1, LSM3, PTCD1, KCNK12, RPS29, ECEL1P2, GGACT, CTC-479C5.12,
CISD2, BCL11B, CTD-2510F5.6, CAMLG, RUMY1, DNLZ, TMEM229A, PCDHA5, RIMS2, SRP14, TMEM258, RP11-1099M24.7, FAM133DP, UBA52, RPS4Y1, BRICD5, RUMY4, CLIC2, IER3IP1, SNRNP27, CALML4, DPP10, CTSV, SLC4A5, CYB5A
